microRNA set: histone H2AXY142 kinase activity (GO:0140801)
Species: Mus musculus
Database: miEAA, GO Annotations indirect mature

microRNAs (1):
- mmu-miR-1903
